Organism: Drosophila melanogaster
Source: FlyBase phenotype annotations (phenotypic class, or the anatomical structure affected)

Genes whose perturbation gives this phenotype (1):
- Dr (Drop): Dr<Δ68> PMID:9486795

Phenotype: muscle cell of metathoracic lateral transverse muscle 2
Any muscle cell (FBbt:00005074) that is part of some metathoracic lateral transverse muscle 2 (FBbt:00058408).
Identifier: FBbt:00000577
Synonyms: T3 LT2 cell; T3 pet2 cell
Parent terms: is a metathoracic lateral transverse muscle cell; is a muscle cell of lateral transverse muscle 2; part of metathoracic lateral transverse muscle 2
